Organism: Mus musculus
Source: Mouse Genome Informatics, Mammalian Phenotype annotations of single-gene genotypes

Genes whose perturbation gives this phenotype (3):
- Cabs1 (calcium binding protein, spermatid specific 1): Cabs1<em1Ntu>/Cabs1<em1Ntu> PMID:33440775
- Eno4 (enolase 4): Eno4<Gt(RRF299)Byg>/Eno4<Gt(RRF299)Byg> PMID:23446454
- Septin4 (septin 4): Septin4<tm1Ksh>/Septin4<tm1Ksh> PMID:15737930; Septin4<tm1Hs>/Septin4<tm1Hs> PMID:15737931

Phenotype: absent sperm annulus
absence of the ring-like, filamentous structure located at the midpiece-principal piece junction of the sperm flagellum, usually associated with a bent tail morphology
Identifier: MP:0009835
Synonyms: absent sperm anulus
Parent terms: is a abnormal sperm annulus morphology
